Organism: Homo sapiens
Source: miEAA, NPInter mature

microRNAs (27):
hsa-miR-486-3p, hsa-miR-4324, hsa-miR-580-3p, hsa-miR-129-2-3p, hsa-miR-200a-3p, hsa-miR-592, hsa-miR-4251, hsa-miR-141-3p, hsa-miR-4307, hsa-miR-637, hsa-miR-4329, hsa-miR-19b-1-5p, hsa-miR-599, hsa-miR-371a-3p, hsa-miR-2052, hsa-miR-3065-3p, hsa-miR-19a-3p, hsa-miR-3192-5p, hsa-miR-579-3p, hsa-miR-19b-2-5p, hsa-miR-664a-3p, hsa-miR-335-3p, hsa-miR-374a-3p, hsa-miR-607, hsa-miR-296-3p,
hsa-miR-22-3p, hsa-miR-744-3p

microRNA set: BIN1
